Organism: Homo sapiens
Source: Harmonizome dataset LOCATE Curated Protein Localization Annotations
Set type: cellular component
Association: protein-cellular component associations from low-throughput or high-throughput protein localization assays
Measurement: association by data aggregation

Genes (124):
- AJUBA (ajuba LIM protein)
- AKAP11 (A-kinase anchoring protein 11)
- AKAP9 (A-kinase anchoring protein 9)
- ALMS1 (ALMS1 centrosome and basal body associated protein)
- ANK1 (ankyrin 1)
- ARL2BP (ARF like GTPase 2 binding protein)
- AURKA (aurora kinase A)
- AURKB (aurora kinase B)
- AURKC (aurora kinase C)
- BBS4 (Bardet-Biedl syndrome 4)
- BIRC5 (baculoviral IAP repeat containing 5)
- BNC1 (basonuclin zinc finger protein 1)
- BRCA1 (BRCA1 DNA repair associated)
- CAMK2A (calcium/calmodulin dependent protein kinase II alpha)
- CCNA2 (cyclin A2)
- CCNB1 (cyclin B1)
- CCT5 (chaperonin containing TCP1 subunit 5)
- CD99L2 (CD99 molecule like 2)
- CDC14A (cell division cycle 14A)
- CDC16 (cell division cycle 16)
- CDC20 (cell division cycle 20)
- CDC25B (cell division cycle 25B)
- CDH23 (cadherin related 23)
- CDK1 (cyclin dependent kinase 1)
- CDK5RAP2 (CDK5 regulatory subunit associated protein 2)
- CENPE (centromere protein E)
- CENPH (centromere protein H)
- CEP131 (centrosomal protein 131)
- CEP152 (centrosomal protein 152)
- CEP192 (centrosomal protein 192)
- CEP250 (centrosomal protein 250)
- CEP350 (centrosomal protein 350)
- CEP57 (centrosomal protein 57)
- CEP70 (centrosomal protein 70)
- CETN1 (centrin 1)
- CETN2 (centrin 2)
- CETN3 (centrin 3)
- CHEK2 (checkpoint kinase 2)
- CKAP5 (cytoskeleton associated protein 5)
- CLASP1 (cytoplasmic linker associated protein 1)
- CNTRL (centriolin)
- CPAP (centrosome assembly and centriole elongation protein)
- CRMP1 (collapsin response mediator protein 1)
- CSNK1A1 (casein kinase 1 alpha 1)
- CSNK1D (casein kinase 1 delta)
- CSNK1E (casein kinase 1 epsilon)
- CTAG1B (cancer/testis antigen 1B)
- CTAG2 (cancer/testis antigen 2)
- DCTN1 (dynactin subunit 1)
- DCTN3 (dynactin subunit 3)
- DISC1 (DISC1 scaffold protein)
- DLGAP5 (DLG associated protein 5)
- EPB41 (erythrocyte membrane protein band 4.1)
- ERGIC1 (endoplasmic reticulum-golgi intermediate compartment 1)
- ESPL1 (extra spindle pole bodies like 1, separase)
- FAM186B (family with sequence similarity 186 member B)
- FSD1 (fibronectin type III and SPRY domain containing 1)
- GDI2 (GDP dissociation inhibitor 2)
- GIMAP5 (GTPase, IMAP family member 5)
- HAUS1 (HAUS augmin like complex subunit 1)
- HMMR (hyaluronan mediated motility receptor)
- ID1 (inhibitor of DNA binding 1)
- INCENP (inner centromere protein)
- INTS7 (integrator complex subunit 7)
- KATNA1 (katanin catalytic subunit A1)
- KATNB1 (katanin regulatory subunit B1)
- KIF11 (kinesin family member 11)
- KIF15 (kinesin family member 15)
- LATS1 (large tumor suppressor kinase 1)
- MACROH2A1 (macroH2A.1 histone)
- MAD1L1 (mitotic arrest deficient 1 like 1)
- MAP3K11 (mitogen-activated protein kinase kinase kinase 11)
- MAPRE2 (microtubule associated protein RP/EB family member 2)
- MARK4 (microtubule affinity regulating kinase 4)
- MEX3B (mex-3 RNA binding family member B)
- MTM1 (myotubularin 1)
- NDE1 (nudE neurodevelopment protein 1)
- NDEL1 (nudE neurodevelopment protein 1 like 1)
- NIN (ninein)
- NPM1 (nucleophosmin 1)
- NRAP (nebulin related anchoring protein)
- NUDT21 (nudix hydrolase 21)
- NUP85 (nucleoporin 85)
- PAFAH1B1 (platelet activating factor acetylhydrolase 1b regulatory subunit 1)
- PARG (poly(ADP-ribose) glycohydrolase)
- PARP3 (poly(ADP-ribose) polymerase family member 3)
- PCGF5 (polycomb group ring finger 5)
- PCM1 (pericentriolar material 1)
- PCNT (pericentrin)
- PDE4D (phosphodiesterase 4D)
- PDE4DIP (phosphodiesterase 4D interacting protein)
- PLK1 (polo like kinase 1)
- PLK2 (polo like kinase 2)
- PLK3 (polo like kinase 3)
- PLK4 (polo like kinase 4)
- PML (PML nuclear body scaffold)
- PPP4C (protein phosphatase 4 catalytic subunit)
- PPP4R1 (protein phosphatase 4 regulatory subunit 1)
- PPP4R2 (protein phosphatase 4 regulatory subunit 2)
- PRKAR2B (protein kinase cAMP-dependent type II regulatory subunit beta)
- PROCR (protein C receptor)
- PSEN1 (presenilin 1)
- PTP4A1 (protein tyrosine phosphatase 4A1)
- RABGAP1 (RAB GTPase activating protein 1)
- RANBP1 (RAN binding protein 1)
- RAPGEF3 (Rap guanine nucleotide exchange factor 3)
- RNF19A (ring finger protein 19A, RBR E3 ubiquitin protein ligase)
- SAC3D1 (SAC3 domain containing 1)
- SDCCAG8 (SHH signaling and ciliogenesis regulator SDCCAG8)
- SPAST (spastin)
- SPATC1 (spermatogenesis and centriole associated 1)
- TACC1 (transforming acidic coiled-coil containing protein 1)
- TACC2 (transforming acidic coiled-coil containing protein 2)
- TACC3 (transforming acidic coiled-coil containing protein 3)
- THAP6 (THAP domain containing 6)
- TTC8 (tetratricopeptide repeat domain 8)
- TUBD1 (tubulin delta 1)
- TUBE1 (tubulin epsilon 1)
- TUBGCP2 (tubulin gamma complex component 2)
- TUBGCP4 (tubulin gamma complex component 4)
- TUBGCP5 (tubulin gamma complex component 5)
- TUBGCP6 (tubulin gamma complex component 6)
- YPEL1 (yippee like 1)
- YPEL2 (yippee like 2)

Gene set: cytoskeletal part
Any constituent part of the cytoskeleton, a cellular scaffolding or skeleton that maintains cell shape, enables some cell motion (using structures such as flagella and cilia), and plays important roles in both intra-cellular transport (e.g. the movement of vesicles and organelles) and cellular division. Includes constituent parts of intermediate filaments, microfilaments, microtubules, and the microtrabecular lattice. (Gene Ontology, GO_0044430)
Link: http://locate.imb.uq.edu.au/searchpages/HumanGO:0044430.shtml
